Set: reflex sympathetic dystrophy
Species: Homo sapiens
Database: Harmonizome dataset DISEASES Text-mining Gene-Disease Association Evidence Scores
Description: OMIM mapping confirmed by DO. [SN]. (Human Disease Ontology, DOID_1811)
Set type: disease
Association: gene-disease associations from automated text-mining of biomedical literature
Measurement: association by text-mining

Genes (18):
CALCA, GABBR1, NPS, ADAM2, SYCP3, PRSS50, NPY, TAC1, RPIA, GPI, ELP1, GPC3, BGLAP, FLNA, CD27, CABIN1, MPO, PTH
